Organism: Homo sapiens
Source: GeneSigDB
Tissue: Breast
Study organism: Human
Platform: Operon/CapitalBio Corporation 21329
Source paper: PMID 18778486, Table2b1

Genes (20):
PHLDA3 CCDC24 GOLT1A CUL7 RORC ARFIP1 ZNF692 OR7E91P LTAP1 ZNF497 NEIL1 EDEM3 ARSD ODAPH FXYD3 TAF5L ZNF691 PLEKHA6 TMEM63A FAAH

Signature: Breast_Karlsson08_20genes
Table 2: The genes that significantly differed between survivors and deceased patients; B. Biological function of the genes with significantly lower expression in the tumours from deceased patients compared to the tumours from 10-year survivors.
